PRDM2 (PR/SET domain 2)
Homo sapiens, ChEA3 tissue library, prostate

Content: genes co-expressed with the factor in samples of this tissue

Co-expressed genes (299):
SPEN, VPS13D, SRRM1, CLCN6, TUT4, CROCCP3, UBR4, USP24, MACF1, SRSF4, PATJ, HIVEP3, MYSM1, ASH1L, PHACTR4, RNPC3, OTUD3, EIF4G3, DDI2, NBPF19, NBPF10, KCND3, KAZN, GDAP2, EYA3,
FBXO42, TRIM33, ARID1A, AGO3, RERE, DNAJC16, RSRP1, EVI5, RHD, ZBTB40, SZT2, TMEM106A, TTC34, SPATA6, CCDC30, ATAD2B, RC3H1, KCNC4, OPRD1, PDE4B, FYB2, PER3, BAZ2B, AKAP13, RP11-454F8.2,
NBPF14, FGGY, SGIP1, NOTCH2, CASP10, ASPA, EPS15, DHDDS, ZNF611, TTC39A, CDC14A, CACNB2, ZNF555, DET1, S100PBP, EPC1, TCF7L2, OSBPL9, CHP2, SBF2, LRRC74B, ARID5B, LIN28A, RP11-229P13.2, NFIA,
TMEM236, MCM9, NOTCH2NLA, C2orf92, USP48, TNFRSF9, AC156455.2, MAN1C1, INPP5B, LRIG2, ZNF234, PCF11, RYR3, KIAA1217, SYT15, FOXJ3, USP6NL, MACO1, MACROD2, ESRRG, CCDC32, SLFNL1, MOB3C, MASP2, RLF,
DIP2C-AS1, KMT2A, RP11-453N18.1, PUM1, GTF2IP7, ANKRD36B, RRN3P1, ARID3B, CTCFL, TM2D1, MDM4, FMN1, RP11-386I23.1, SLC5A9, WNT2B, CHD9, PGAM1P5, GALR1, NBPF9, AMY2B, CFAP221, RP1-283E3.4, RPS20P22, NPAP1, SLC1A6,
CTTNBP2NL, ZMYM6, CHD2, OLA1P3, CCSER2, NBPF12, SMG1, NFAT5, CACHD1, TGFBR3, CTC-281F24.3, SLFN12L, ADGRE2, RFFL, GATAD2B, GIPR, RP11-486B10.4, NPHP3, LYST, ZNF430, TET2, ERC1, DAPK2, ZNF774, EFCAB6,
ZNF407, RP11-274B21.1, MYO9A, ARHGAP26, AC007326.1, FBXW12, SPATA6L, ZC3H12D, ZBED6, CH17-472G23.4, POU5F2, MPPED2, MLLT10, AP3B2, AK9, DCDC2B, POGZ, SYDE2, JAK1, DNHD1, KIF1B, AC000367.1, PCDHGA8, SHE, FMO5,
GMEB1, RNF115, ZNF326, TMEM213, AMPD3, DRC8, POLN, PRDM7, SETD2, EPB41L4A, AL365202.1, SFMBT2, VTI1A, WWOX, HELB, PTCHD1, ZNF333, RPL5P4, SPN, NBPF26, RASGRP3, DPYD, ADAMTS9, ZNF141, CECR7,
MBD5, NPIPB4, MAML2, IGFL4, PDE6A, CTD-2554C21.2, PARP8, RP5-1063M23.3, RP11-345P4.6, SLC35D1, RNF216P1, TCEANC2, CROCCP2, ZNF442, ECHDC2, SYTL4, PINLYP, LRCH3, GBP1, MCL1, DELEC1, THAP6, MAGI2, MRNIP, LINS1,
INO80D, ZNF527, CH17-472G23.2, STPG1, ZFP42, ZNF470, ACOT11, C5AR2, ZNF225, TENT5C, ZNF660, MKNK1, CSF2RA, ARIH1, RNF169, GBP5, KLF8, NOS1, PLPP3, CREBRF, RP11-44F14.1, RUFY3, KCNN3, ZNF8, ATXN7,
NIBAN3, FRMD4A, PRDM5, RESF1, FPGT-TNNI3K, HIPK1, FNBP4, RABGAP1L, DRAXIN, RP11-111M22.2, RHBDL2, NUTM2D, ITK, DRC3, CATSPERB, STARD13, HLA-L, DNAI4, NANOG, SNX18P3, HP1BP3, ADGRD1, ZFC3H1, NBPF3, LUZP1,
CLEC2D, NLGN4Y, WHAMMP3, ZNF292, ZNF439, ZNF347, ZNF283, CA5B, CHD7, ZNF154, RORA, HMGB3P9, ADH4, FBXO24, DNAH7, PRKAA2, PAFAH2, PALMD, AC008914.1, FAM47E, RP11-568K15.1, ZNF200, CATSPER2, PBX1
